# negative regulation of mature B cell apoptotic process (GO:0002906)

Organism: Mus musculus
Source: miEAA, GO Annotations indirect mature

microRNAs (1):
- mmu-miR-511-3p
